# Macrophage, Fetal thymus

Organism: Homo sapiens
Source: CellMarker 2.0
Tissue: Fetal thymus
Condition: normal

Marker genes (2):
- CD14 (CD14 molecule): experiment (PMID 31604687)
- CLEC10A (C-type lectin domain containing 10A): experiment (PMID 31604687)

Cell Ontology: CL:0000235
Papers: Single-Cell RNA Sequencing Resolves Spatiotemporal Development of Pre-thymic Lymphoid Progenitors and Thymus Organogenesis in Human Embryos. Immunity 2019 (PMID 31604687)
